# glyoxysome

Organism: Aspergillus nidulans FGSC A4
Source: Gene Ontology annotations
Aspect: cellular component
Evidence codes: IEA electronic annotation; ISS sequence or structural similarity

A specialized form of peroxisome that contains the enzymes of the glyoxylate pathway. The glyoxysome is found in some plant cells, notably the cells of germinating seeds.

Genes annotated directly (2):
- acuD: located in, IEA; ISS
- acuE: located in, IEA

Identifier: GO:0009514
Parent terms: is a peroxisome
